# hindbrain morphogenesis

Organism: Danio rerio
Source: Gene Ontology annotations
Aspect: biological process
Evidence codes: IDA direct assay; IEA electronic annotation; IGI genetic interaction; IMP mutant phenotype

The process in which the anatomical structure of the hindbrain is generated and organized. The hindbrain is the region consisting of the medulla, pons and cerebellum. Areas of the hindbrain control motor and autonomic functions.

Genes annotated directly (7):
- hoxb1b (homeobox B1b): acts upstream of or within, IMP PMID:23299976
- ascl1a (achaete-scute family bHLH transcription factor 1a): involved in, IGI with ascl1b PMID:15659486; IMP PMID:15659486; IEA
- ascl1b (achaete-scute family bHLH transcription factor 1b): involved in, IGI with neurog1 PMID:15659486; IGI with ascl1a PMID:15659486; IMP PMID:15659486; IEA
- egr2b (early growth response 2b): acts upstream of or within, IMP PMID:23299976
- raraa (retinoic acid receptor, alpha a): involved in, IDA PMID:18929555
- neurog1 (neurogenin 1): involved in, IGI with ascl1b PMID:15659486
- hnf1ba (HNF1 homeobox Ba): acts upstream of or within, IMP PMID:17522161

Further genes annotated to more specific terms (21):
agtpbp1 atg4da atoh1c atxn7 cdh2 cfdp1 coq8b fgf8a hgfa kcnh1a kcnh1b lhx1a prdm13 ptpro rbm7 reln roraa smo srpk3 stub1 wnt1

Identifier: GO:0021575
Parent terms: is a anatomical structure morphogenesis; part of hindbrain development
Child terms with annotated genes: hindbrain formation (3); hindbrain structural organization (1); cerebellum morphogenesis (18)
